# calcium channel inhibitor activity (GO:0019855)

Organism: Rattus norvegicus
Source: miEAA, GO Annotations indirect mature

microRNAs (10):
- rno-let-7a-5p
- rno-miR-1-3p
- rno-miR-181d-3p
- rno-miR-24-3p
- rno-miR-298-5p
- rno-miR-29a-3p
- rno-miR-29b-3p
- rno-miR-29c-3p
- rno-miR-497-5p
- rno-miR-9a-3p
